Cell type: M2 microglial cell, Blood
Species: Homo sapiens
Database: CellMarker 2.0
Papers: LncRNA HOXA-AS2 regulates microglial polarization via recruitment of PRC2 and epigenetic modification of PGC-1α expression. Journal of neuroinflammation 2021 (PMID 34511122)
Tissue: Blood
Condition: normal

Marker genes (2):
- Arg: experiment (PMID 34511122)
- MRC1 (mannose receptor C-type 1): reported as CD206; experiment (PMID 34511122)
